# Golgi to plasma membrane protein transport

Organism: Candida parapsilosis CDC317
Source: Gene Ontology annotations
Aspect: biological process
Evidence codes: IEA electronic annotation

The directed movement of proteins from the Golgi to the plasma membrane in transport vesicles that move from the trans-Golgi network to the plasma membrane. Golgi to plasma membrane transport precedes exocytosis.

Genes annotated directly (3):
- BUD7 (exomer complex subunit): acts upstream of or within, IEA
- GEA2 (Arf family guanine nucleotide exchange factor): acts upstream of or within, IEA
- RGD1 (Rgd1p): acts upstream of or within, IEA

Identifier: GO:0043001
Parent terms: is a Golgi to plasma membrane transport; is a protein transport; is a establishment of protein localization to plasma membrane; is a protein localization to plasma membrane
